Gene set: kmt2d
Organism: Homo sapiens
Source: Harmonizome dataset GeneRIF Biological Term Annotations
Set type: biological term
Association: gene-biological term associations from literature-supported statements describing functions of genes
Measurement: association by literature curation
lysine (K)-specific methyltransferase 2D. The protein encoded by this gene is a histone methyltransferase that methylates the Lys-4 position of histone H3. The encoded protein is part of a large protein complex called ASCOM, which has been shown to be a transcriptional regulator of the beta-globin and estrogen receptor genes. Mutations in this gene have been shown to be a cause of Kabuki syndrome. [provided by RefSeq, Oct 2010] (NCBI Entrez Gene Database, 8085)

Genes (2):
- KDM6A (lysine demethylase 6A)
- KMT2D (lysine methyltransferase 2D)
